Organism: Xenopus tropicalis
Source: Alliance of Genome Resources disease annotations
Evidence codes: IEA electronic annotation

Associated genes (1):
- tshb (thyroid stimulating hormone beta): implicated via orthology, IEA based on TSHB (Hsa)

Disease: congenital nongoitrous hypothyroidism 4
A congenital hypothyroidism characterized by a permanent thyroid deficiency present at birth and resulting from deficiency in TSH synthesis that has material basis in homozygous mutation in the TSHB gene on chromosome 1p13.
Identifier: DOID:0070123
Synonyms: CHNG4; deficiency of thyroid-stimulating hormone; ISOLATED THYROID-STIMULATING HORMONE DEFICIENCY; isolated thyrotropin deficiency; pituitary cretinism; TSHB-RELATED CONDITION
Parent terms: is a autosomal recessive disease; is a Congenital Nongoitrous Hypothyroidism
